dipeptidyl-peptidase activity (GO:0008239)
Caenorhabditis elegans, WormEnrichr library Coexpression Predicted GO Molecular Function 2018

Set type: genes predicted for the term from their co-expression with genes already linked to it

Genes (199):
F32H5.1, pept-1, kcc-2, C31H5.6, AC3.5, ugt-17, Y32F6B.1, tpi-1, hex-2, ctsa-2, asb-2, nhx-2, gba-4, asp-2, gly-4, got-1.2, nduf-9, acox-1.5, acox-1.4, gly-5, him-4, hyl-2, ech-5, zipt-2.1, abhd-3.2,
lipl-5, pgp-3, vha-4, aqp-8, nuo-5, ugt-22, aat-4, bli-3, dhcr-24, F35C8.5, ugt-58, Y47G6A.19, Y7A5A.1, pmt-1, eps-8, gta-1, inx-15, pept-3, pmt-2, amt-4, trak-1, cest-2.2, F19C7.4, ZC434.9, ctsa-3.1,
ugt-21, endu-2, aat-6, pcp-3, fshr-1, mxl-3, cpna-1, famk-1, alh-12, anmt-2, itr-1, cpr-5, acox-1.2, gcst-1, ugt-48, nkb-3, sma-5, haf-4, R09F10.1, cpz-2, gst-36, gsnl-1, ntfc-1, Y16B4A.2, ugt-12,
W02B12.1, F22E12.1, F56F10.1, zipt-13, asp-3, bar-1, dnpp-1, pgp-12, ugt-65, sma-10, C26B9.5, ipgm-1, oatr-1, mrp-3, dhs-3, haf-9, slcf-1, vha-6, ugt-16, alh-3, elo-1, cah-4, slc-36.2, fut-8, hpd-1,
glt-1, eppl-1, fat-4, acox-1.6, tnt-2, F09E5.3, sdha-1, exc-15, sgk-1, Y47G6A.5, mct-3, sulp-7, rhr-1, ctsa-1.1, Y32F6A.4, vha-11, inx-16, alh-6, tdo-2, asg-2, smd-1, ugt-30, nep-2, ges-1, argn-1,
cpr-4, ltah-1.2, eelo-2, mppa-1, acl-7, csq-1, aqp-7, nas-37, ctsa-1.2, gst-10, hmit-1.3, gldc-1, asp-6, adk-1, fce-1, cest-1.2, ads-1, best-14, cept-1, cyp-33C9, vha-5, pcp-4, dpyd-1, K12H4.7, elo-6,
gly-8, daf-22, haao-1, asp-1, C38H2.2, apy-1, abce-1, C04E12.4, Y32F6A.5, elo-3, asm-2, gcp-2.1, pcp-2, mct-4, C18B2.5, elo-5, vha-16, cest-13, fut-1, ugt-44, nhx-8, spl-1, vha-12, asp-5, prdh-1,
lev-11, abt-4, bcat-1, tba-4, mrp-1, R07E3.1, pcp-1, gon-1, ctsa-4.1, cyp-35A2, K07E3.4, fard-1, C45E5.1, C14H10.3, nhr-8, K02F3.2, kcc-1, ugt-6, gba-1, B0303.11, F19C7.2, elo-2, T16G12.1, pbo-4
